vesicle coat
Homo sapiens, Gene Ontology annotations

A membrane coat found on a coated vesicle.

Identifier: GO:0030120
Parent terms: is a membrane coat; part of coated vesicle membrane
Child terms with annotated genes: clathrin vesicle coat (36); COPI vesicle coat (13); COPII vesicle coat (16)
Aspect: cellular component
Evidence codes: IDA direct assay; IEA electronic annotation

Genes annotated directly (2):
- SEC31A (SEC31 homolog A, COPII component): part of, IDA PMID:22792322; IEA
- SEC31B (SEC31 homolog B, COPII component): part of, IDA PMID:22792322; IEA

Further genes annotated to more specific terms (62):
TMED7 EPN2 NECAP1 AP1S2 CLTA STON2 CLTB BTBD8 SEC13 AP1G1 AP2A2 COPZ2 SYNRG AP1M1 SGIP1 SAR1B AP1M2 AFTPH NECAP2 SEC24C COPZ1 AP2A1 COPG1 TMED3 EPN1
AP2M1 DIPK2A COPB1 CIDEB SCYL1 SEC23B COPA CLBA1 COPG2 PEF1 SAR1A TBC1D5 AP2S1 EPS15 MYCBPAP COPB2 ARCN1 EPN3 PDCD6 AP1G2 SEC23A SEC24B ENTHD1 AP2B1 SLC18A3
CLTC SEC24A SEC24D KLHL12 AP1S3 NCALD STON1 COPE AP1S1 CLTCL1 AP1B1 CLINT1
